Organism: Macaca mulatta
Source: Gene Ontology annotations
Aspect: molecular function
Evidence codes: IBA biological aspect of ancestor; IEA electronic annotation

Genes annotated directly (3):
- CD320 (CD320 molecule): enables, IEA
- MMAB: enables, IEA
- MTR (5-methyltetrahydrofolate-homocysteine methyltransferase): enables, IEA

Genes annotated directly: enables, IBA; IEA (4):
- CBLIF
- MMUT (methylmalonyl-CoA mutase)
- TCN1 (transcobalamin 1)
- TCN2 (transcobalamin 2)

GO term: cobalamin binding
Binding to cobalamin (vitamin B12), a water-soluble vitamin characterized by possession of a corrin nucleus containing a cobalt atom.
Identifier: GO:0031419
Synonyms: vitamin B12 binding
Parent terms: is a vitamin binding; is a tetrapyrrole binding; is a heterocyclic compound binding
